ASCL1 (achaete-scute family bHLH transcription factor 1)
Homo sapiens, ChEA3 tissue library, innate immunity

Content: genes co-expressed with the factor in samples of this tissue

Co-expressed genes (300):
EDNRB, NTRK2, NFIA, ERBB4, ZIC3, POU3F4, LRP2, TMEM47, STOX2, FIGN, SOX9, PPP1R9A, KIF1B, WNT3, RFX3, NBEA, MASP1, DACH1, CLVS2, ADCYAP1R1, WNT7A, AKAP6, ZNF608, ABAT, QKI,
PCDH18, CSRNP3, POU3F2, KIAA1549L, MAGI1, KIF21A, CTNND2, GRIA3, FAT3, SNCAIP, NEUROG2, LRRC4C, SPHKAP, GRIA4, PARD3B, KIT, GPM6B, SOX11, MAP6, DCC, DCX, FNBP1L, CRISPLD1, PAK3, NEO1,
TMEM178B, AKT3, PLCH1, CXXC4, SOX4, TMEFF1, LRP4, SCN3A, VGLL3, FIBIN, ZIC1, MAGI3, FLRT3, TOX3, TRIM2, RAB3C, NR3C2, TENM1, ROBO2, AFDN, PFN2, ADGRB3, VANGL2, PLP1, SOX1,
GFRA1, DDAH1, THSD7A, PDE9A, CACNA2D1, LRATD1, CHL1, ARHGAP21, MN1, MAP2, AUTS2, RP3-403A15.5, PPFIA2, LIMCH1, FZD3, ROBO1, RUNX1T1, ANKRD50, NCKAP5, ASXL3, CADM3, CRB2, LIFR, RFX4, MAPK10,
TENM3, RFTN2, IGSF11, PBX1, SLC16A14, SLC35F1, DCLK1, SEPTIN3, GAB1, ADGRL3, NEUROD6, MEGF10, TAGLN3, CACHD1, PCYT1B, ADCY1, NRG3, DCLK2, JAM2, GOLGA2P10, CNTN2, SCHIP1, PAX3, RELN, ARK2C,
PTPRZ1, UNC5D, MYCN, ANK2, ST8SIA2, IRX2, WNK2, SDK1, GRIA1, SERTAD4, MYT1L, ZNF711, TUBB2B, MYEF2, WNK3, EBF2, LRCH2, MPDZ, ABI2, ZFHX4, RBFOX1, PDE3A, TTYH1, KIF5A, LRRN3,
GRM5, ZIC5, ELMOD1, ATP1A2, SCRN1, RCN1, CDH2, MBOAT2, TTC3, DPYSL3, IGFBPL1, RUFY3, GRID2, MIR9-1HG, KLHDC8A, GLI3, PCDHB2, CELSR2, NOVA2, RBFOX2, DPP10, NOVA1, PEG3, NFIB, CASD1,
IRX1, IGSF3, EFNB2, CXADR, CNTN1, NOL4, LRRC7, ZNF536, KCNQ3, RCOR2, ELAVL2, SCN3B, CDO1, NMNAT2, NOS1AP, ADGRL2, SLC4A4, GRIA2, STK39, SEMA6A, SORBS1, PCLO, PNMA2, NHLH1, NREP,
COL4A5, PHYHIPL, LYPD1, LRATD2, PTPN21, PLXNA2, KIF3A, PTPRD, PCDHA6, MTURN, HMGCLL1, SYT13, CASK, TFAP2B, KIF5C, EFNB3, PPP2R2B, DLG2, SLAIN1, ST8SIA1, MID1, DLG5, SYT1, PPP1R3C, BSN,
MYH10, CIMAP3, CNTN4, FHOD3, PGAP1, NUDT3, POU3F3, GAREM1, RCN2, ID4, FSTL5, BNIP3, TRIM45, CBX1, PLPPR4, APP, PTPRF, KIAA1549, WASF3, TMEM132C, LDB2, ZNF532, DZIP1, PCDHGB7, NRXN1,
SYT11, NLGN1, LRRTM2, NPAS3, LMX1B, GNG2, GOLGA6L9, NUDT10, LRIG1, GPM6A, KIAA0408, CPLX2, PTPRT, NINL, B3GALNT1, MEX3A, GPR161, CNN3, USP22, ZBTB18, TSPAN5, PCDH10, PDZRN3, RAB6B, SCAMP1,
PREX2, PYGO1, EGLN1, PRICKLE2, EML5, LRP6, MCC, NAP1L3, MORN4, FAM171A1, TJP1, MAP1B, SGCB, MMP15, FAM171B, CCDC102B, UBE2QL1, PAK5, HEY1, CD24, TUB, PRR36, CAMK4, PABPC5, SNAP91
